Organism: Arabidopsis thaliana
Source: Plant Cistrome DAP-seq (O'Malley et al. 2016) (part 1 of 2)
Assay: DAP-seq on PCR-amplified, unmethylated leaf genomic DNA
Peaks: 16729
Target rule: peak summit from 1,000 bp upstream to 200 bp downstream of the gene start

Genes with a peak near their start (5203):
AT5G52780, AT3G02500, AT1G68420, AT4G17940, HAOX2, PATL2, AT2G03380, AT1G10610, AT1G15610, TSF, AT5G04320, EXPB1, AT3G27570, AMY1, AT4G03200, AT2G45180, NYC1, AT5G53990, MAKR2, MOS14, AT1G12423, SNRK2.2, AT5G41430, SNL3, AT3G54530,
HDG10, AT5G60820, AT2G38710, AT1G09650, AT2G25482, ATSBT5.2, AT4G39985, NUDT24, AT3G57720, GDH1, IWS1, AT3G60670, AT2G40260, AT3G51750, AT5G04520, AT3G07550, AT1G21960, AT2G33630, AT5G26050, TKL, AT1G72850, CYCB1;3, AT5G19729, SWEET6, SLD5,
DES-1-LIKE, PRHA, AT1G73110, SHV3, SQP1, AT2G48080, AT2G32070, AT5G14360, AT3G02555, AT1G20430, AT2G35170, AT4G10613, AT3G01350, AT3G26440, HIK, AT4G33945, AT5G20030, THA1, PGSIP3, INT4, NF-YC7, AT5G04380, AT4G37445, AT1G50930, RCAR1,
AT2G19050, AT1G70630, AT5G43175, AT3G24216, eIFiso4G2, AT1G18460, AT4G33830, SOUL-1, AT2G41590, AT1G01100, AT2G22426, AT4G28181, AT2G37435, AT1G66460, AT2G37670, NRP2, AT1G26170, AT1G47330, AT4G01130, DHNAT2, GAUT12, AT5G61820, AT3G14380, AT5G45320, MKK2,
AT5G01720, AT3G58820, MAP70-1, AT5G05050, AT1G69860, MSL4, AGP9, AT3G17080, AT4G29590, AT5G59070, AT5G09672, AT1G14770, AT5G42510, DRP4C, G18F, AT1G28590, AT5G61540, TOC159, AT1G48530, AT4G28800, AGL81, BETAG4, SCRL5, ENODL15, AT1G10300,
AT5G20600, AT1G20910, AT2G27730, AT2G45135, AT1G06240, AT3G24420, ALPHA-SNAP2, AT1G48100, AT4G01580, AT2G33280, PFK5, ABCG2, AT1G44125, AT5G48740, ATS, WNK1, AT5G05480, JMJ18, ECT3, AT3G52570, AT1G75460, AT4G12170, KAI2, AT1G78070, EDA39,
PGIP2, AT5G55680, MEF14, PEX12, AT4G32480, AT3G52561, AT2G40085, AT1G26790, AT5G51195, VAMP726, AT4G14360, NOA1, XRI1, AT3G57280, AT3G28140, AT5G01290, AT2G41040, AT5G54830, ATGP4, AT1G11300, OTP70, SYP124, AT1G21590, NAC005, CALS1,
AT2G39390, AT3G13950, AT5G66660, ZFN1, AT3G18700, RAP2.10, AT3G13340, AT3G63233, AT1G56140, AT1G23070, RUP1, AT3G26040, HEC1, AT1G26799, AT2G29290, AT5G07860, PORA, AT5G44990, CYP710A4, PIL5, AT2G38590, AT2G19780, AT4G32630, AT2G31820, AT3G24260,
LCR60, AT4G14390, GOX2, CYP71A26, AT3G25572, AT2G36500, AT3G21810, BG5, AT3G62620, AT5G07870, G6PD2, SYCO ARATH, AT2G24860, AT2G19970, AT5G48480, CYP81F3, ALPHA-VPE, AT5G44950, AT1G31730, BGLU17, AT5G56840, AT1G51610, AT4G09110, AT3G16120, AT2G18970,
MLO3, AT3G29080, GLIP7, GNC, AT3G21690, AT2G18930, AT5G09345, AT4G28380, AT3G19440, TET14, AT5G61590, AT1G64800, bHLH34, FAF4, UGT76D1, AT4G33760, IAA9, AT1G68220, PRPL35, CYP51G1, AT5G19850, GL2, AT4G31830, RGTA1, AT4G15545,
AT3G45440, ISA1, AT4G04223, ZIP7, AT3G25013, AT5G07850, 4CL1, AT3G63210, WIN2, GID1A, sks4, BRI1, AT4G26940, MIR166g, ACX2, AT2G42960, AT4G34550, SYTD, TRM31, AT5G65990, AT1G70900, AT1G74150, AT2G30380, CDKD1;1, AT5G55620,
AT2G46420, ACS5, AT1G01180, AT1G28240, ROPGEF10, AT3G14395, GXMT1, AT5G02680, THO5, PGR5, AT4G26490, AT4G18690, AT2G30984, HCF153, AT3G08520, AT3G18500, AT5G15581, AT1G77790, AT1G15650, AT5G54860, AT5G61830, AT1G67850, AT3G45260, DML3, DPBF2,
AT3G25240, AT5G04760, AT5G36230, AT5G30490, CSLB01, AT4G13800, AT5G46810, AGL104, AT4G11770, AT4G13230, WRKY3, SQD2, AT3G18900, AT2G36145, GATA27, AT4G00165, PRA1.B1, AT1G51890, ACS12, CHX11, AT4G28180, AT5G46600, AT1G71910, AT3G03870, PGL1,
DD46, AT3G49990, CIPK13, ROT4, TSB2, AT5G12400, SIGA, CSLC5, AT1G60900, AT3G26850, AT4G08345, AT5G65960, EMB3129, AT1G68907, ENODL1, AT2G30310, AT1G47485, AT5G38940, UGT73B5, AT3G13000, ABCC10, LBD42, AT1G54530, ABCC12, AT5G38780,
AT2G32520, AT2G15560, AT1G22700, AT3G08680, AT3G51190, AT5G13340, EXO70B2, AT5G23920, AT1G66850, AT5G35380, CH1, ERL2, UBP5, EXO70H7, AT2G38370, AT2G04410, AT5G25820, AT4G35200, AT1G30475, UVH6, AT1G64210, SGP1, AT1G26620, AT1G20270, AT3G29639,
CPK9, AT5G60060, AT2G42720, AT5G17795, AT3G56210, RTNLB3, AT3G52920, AT1G50120, AT1G66235, CTL2, AT2G40480, AT4G35540, AT4G28150, FKBP15-2, AT5G22930, AT5G03545, AT1G34350, AT5G43120, AT1G65810, IRT2, AT5G37520, AT1G48360, AT5G37960, AT1G56242, AT3G12340,
AT1G54217, FBL17, UBC1, AT1G45229, PIP1A, CYP89A2, AT1G03730, UMAMIT42, AT1G48200, AT4G30800, AT4G02090, NQR, SRS7, NAC046, AT3G04920, AT5G20165, AT1G16515, NF-YA9, AT1G29120, AT1G49938, CYP71B20, AT2G21780, AT3G11280, AT2G27480, AT5G58575,
GOX3, AT1G55270, AT1G07480, CGA1, AT5G15750, GLUR2, SMAP2, AT1G11112, AT3G44805, AT1G03810, AT3G15570, PRK3, NET4A, AT1G80750, BKI1, LETM2, WAK1, AT1G33870, RKF2, AT1G33930, GIP1, CYP705A12, AT4G00290, AT5G26770, AT2G32600,
AT1G66930, iPGAM2, GRL, AT1G68710, AT3G45680, GONST5, RTFL12, UBC2, FTM1, AT5G62830, CUC3, AT3G62280, AT1G66080, AT5G27300, LTP4, NTRA, AT1G08670, APE1, MPC, AT2G17630, AT1G15490, AT2G44600, AT5G49470, AT5G40800, CCD8,
AT3G03510, OFP2, AT1G67430, TH9, AT5G47700, AT2G35859, HHP1, AT2G19680, AT4G22860, CAB1, AT4G21770, MIR408, AT4G22350, AT1G70950, AT1G49310, AT1G12990, AT2G42170, AT5G66930, AT1G20690, RD2, SYP51, AT2G35050, AT5G22670, AT3G22510, AT1G21950,
AT5G62710, AT4G30490, CUC1, DMT2, AT5G29613, AT1G36320, AT2G40116, bZIP70, AVA-P2, AT5G08305, GLIP2, AT2G45161, AT2G03280, AT4G01170, AT5G48335, AT2G39650, AT1G68238, AT1G20405, AT1G29450, AT1G12775, CNGC16, AT4G14620, AT1G61770, UMAMIT13, AT3G25080,
AT4G33145, TOR1, DABB1, TOC75-III, AT1G26130, DEG8, PBG1, AT2G37555, AT3G19100, TOPP3, AT1G77932, PP5.2, AT3G57500, SYP31, AT2G14760, AT1G26730, SHY2, AT1G59675, CLE12, IBS1, AT2G21990, HIT1, CSD3, AT4G18692, AT5G25860,
AT3G07510, AT3G22845, AT1G43580, AT1G64625, AT3G48210, AT3G02740, AT4G33080, MED10A, AKR4C8, AT1G24440, AT4G35500, LSH3, RMA2, AT5G03230, AT1G50140, AT1G58420, ABCB12, ELC, LRR XI-23, AT5G42680, ATSAC1B, AT5G57170, LCR10, GAMMA-ADAPTIN 1, AT3G22060,
PRMT7, AT3G44380, AT3G04040, BGLU47, NUDT17, AT1G61795, OTS2, AT4G29780, PPT2, ORP1A, AT2G13510, AT3G47347, CYP705A18, AT4G31440, AT1G65484, AT1G12870, BRXL1, AT1G26380, AT1G14390, AT3G49000, AOX1C, JAC1, J20, AT2G43320, AT4G26950,
AT5G23027, AT5G41310, AT3G07700, LARP6c, FZL, AT-HSFA5, AT4G29240, AT3G17460, AT2G02835, AT4G34975, PLC1, AT5G57340, SAUR28, AT3G05160, GRF7, NAC023, AT1G62886, ELP, MIR420, FRO5, AT2G37050, AT2G35200, AT5G25850, HRS1, AT4G35980,
SDR4, AT5G56200, AT5G06660, AT5G12930, AT5G22355, UCH1, AT5G41810, NAC020, AT1G20500, AT1G50670, CRU3, AT2G42640, NUDX25, AT3G59130, AT3G14172, UBC23, TCH4, D6PKL1, MYB101, PPa3, AT4G30990, MYB74, AT3G52155, AT2G20280, AT5G15120,
AT1G08440, AT1G54730, AT5G02950, ACO2, NUDT2, AT5G45200, AT1G12845, CYP71B35, P4H5, AT3G62570, AT1G51540, WRKY48, AT3G29000, AT4G11405, AT2G34310, AT1G62421, CID13, AT1G68810, GA3, AT2G16760, WIP2, AT3G60370, AT1G26930, PTAC18, ABO3,
BZIP25, AT1G67700, HGL1, AT2G23149, MEE60, AT5G59050, AT1G32010, AT5G45715, AT5G37920, ADCL, RBL13, AT1G05510, OPT3, AT4G02540, AT2G28140, ERD4, AT1G80865, ARF17, AT1G63530, AT5G46900, AT2G36170, XBAT34, AT2G18938, AT3G45940, DFL2,
UFD1, RWA2, AT1G11120, AT3G41979, MRH6, AT3G59780, AT5G67390, AT5G67170, LOG3, ERD7, LRL2, AT5G07620, AT4G01865, AT3G57850, AT3G19900, AT4G31615, NCED6, AT4G36230, AT1G17360, AT4G28260, OCT5, APM1, BCAT7, CKX1, AT5G10190,
AT2G42330, AT4G21170, AT1G22680, AT5G61300, AT4G15620, AT5G45745, AT4G35680, ATRPAC42, AT4G19645, AT1G20400, MYB67, AT1G25360, CYP704B1, AT2G26720, UGT76E1, AT2G05765, AT4G14740, AT1G77100, AT5G66580, SAUR9, AT4G02370, IAMT1, AT5G46720, AT4G29000, AT3G13594,
CRP4, AT2G32350, AT1G16430, AAP6, AT3G51350, MYB21, PP2-A15, AT4G26480, AT1G23720, CYP71B34, AT4G38050, AT4G12432, TBL36, AT5G28642, NdhT, AT5G58830, AT2G42220, MIZ1, AT1G11200, AT3G57540, FIB4, PME5, AT1G16170, AGL55, CKL13,
MSR1, AT2G37820, AT5G16286, ENGase85B, AT4G02230, RGP1, AT5G48595, AT5G37890, AT3G05345, AT5G49945, AT2G42860, AT1G48590, SLAH4, MRH1, AT4G33740, AT2G24600, AT4G37920, XTH13, AT2G16520, AT1G60770, DGR2, VTC2, MIR418, LBD29, TRM34,
TON1A, AT2G34360, AT3G58570, WRKY61, AT5G02940, AT3G04250, AT2G06020, SD1-13, AT3G21290, AT5G52270, AT3G29310, CCR2, BG_PPAP, AT2G42420, AT3G07570, VPS45, PAP7, AT2G02960, AT5G05640, AT3G56410, AT4G40070, AT2G18090, AT4G12825, AT1G56310, AT4G11170,
FAH1, AGY1, RAD9, AT5G58660, IQD26, AT2G17240, AT2G03110, CYP71B26, AT3G55410, AT3G25510, AT1G80030, AT1G32760, BRX, AT5G23340, CYP71B28, AT3G49551, AT3G49820, AT1G60750, AT3G03620, AT2G16040, AT1G66300, AT1G78865, SOB3, CRN, AT4G29550,
AT5G23903, WRKY42, AT4G20230, AT5G53080, AT1G13940, AT5G54700, FC2, AT1G09880, OSM34, AT5G20181, ILL2, NIA2, AT2G33509, BRG3, AT5G01960, AT2G16586, UBC7, HAT14, ERF13, AT5G43670, AT4G30130, AT5G46140, AT5G20050, AT5G16240, AT5G57720,
AT4G11230, NF-YA6, AT3G56130, MYB109, AT2G44930, AT5G10890, AT5G52050, AT3G58700, AT3G18150, AT5G63410, AT1G62420, AT5G55180, MTP11, AT1G73920, DGK3, AT1G25400, AT1G30830, AT4G13590, AT5G07842, AT3G28020, AT1G08985, AT1G56320, AT5G59190, AT1G61690, ATUBC2-1,
AT5G15265, LCD1, WRKY60, AT3G12970, AT4G20006, AT1G11510, AT1G72700, ROC2, AT1G72540, AT4G19250, AT5G49180, AT5G25240, PPI1, TON1B, AT3G19230, AT5G06130, AT4G22214, AT1G79020, AT4G09830, ELIP1, CNGC4, AT4G29490, GK-1, sks10, AT4G27390,
AT1G12540, AT4G27900, AT4G20860, ELM1, HVA22A, emb2735, AT4G10260, AT1G52820, CHAT, RS2Z33, OCT3, AT1G34420, AT1G33050, AT2G22440, AT1G06700, AT5G03850, AT2G41342, UGE2, AT1G24430, LrgB, AT1G61105, GH9C1, AT3G08030, AT1G02650, UPM1,
EDA16, RDUF1, AT1G53785, CYP71B7, AT5G40450, AT2G44700, AT3G14067, AT4G27980, AT3G61898, AT5G11220, UGT73B1, AT5G47306, UMAMIT3, AT3G49560, RPT5A, AT1G65180, AT1G06650, WRKY4, AT4G30662, AT5G52820, AT2G02290, BBX27, AT5G58930, AT4G38030, AT5G58840,
AT5G54400, AT2G04046, AT1G44050, AT4G16530, AT1G48280, AT3G15410, AT3G09830, AT1G09520, AT3G09590, RNS1, CHX17, AT3G06019, AT5G25230, AT4G09750, AT5G55550, RPL18, AT2G20440, MYB31, FER4, COR413-PM1, AT2G39920, HDA15, NCED9, AT3G23020, AT1G29640,
AT1G69840, U49.1, AT4G10140, AT4G02420, MYB92, AT1G09157, AT3G46658, AT4G17245, RABH1d, AT5G47250, SCPL15, UGT73B3, UGT74E2, AT5G64552, AT1G13970, AT1G71080, AT3G02590, MCM2, AT5G13240, MEE44, WRKY19, TRFL5, AT1G06560, AT5G01210, ATTPPA,
AT5G39220, PAP14, AT5G27967, EDM2, IAGLU, AT1G51970, AT5G42700, AT3G51280, ATCHX1, AT1G16360, AT5G05120, AT1G79260, PP2-B15, TOM5, AT2G30945, AT1G64563, AT1G22120, AT5G59410, AT3G29050, ATECP31, AT3G45630, AT1G50060, AT2G21235, GH9C3, AT3G59210,
AT2G23520, AT1G29220, AT5G11910, AT1G29350, AT2G01220, AT3G27555, AT4G33720, AT1G63300, CYP714A2, HDG7, AT3G30200, AT3G02640, AT4G03405, AT1G29530, AT3G57710, SLD1, AT2G24320, GA20OX2, AT1G60580, AT4G04480, AT3G61170, AT4G05494, AT1G04670, AT1G19930, AT1G55680,
GER1, AT1G30670, AT3G01930, AT3G02960, AT2G19460, AT2G45700, AT5G45780, AT3G62840, AT5G25360, AT3G11870, AT1G33590, PRK1, AT5G25590, AT3G05770, AT1G63850, ICE1, AT1G48550, AT4G25260, AT3G16660, SR30, AT1G75570, AT1G57850, AT3G15578, AT1G14240, AT2G30230,
AT5G47660, FOP1, NET4B, AT4G14272, AT2G21237, AT5G14080, AT4G05360, AT1G77680, AT1G20470, AT1G53030, AT4G34480, AT5G18420, FEY, AT2G22821, HDG11, AT5G59140, AT1G80580, AT3G10120, AT5G46915, AT1G51790, AT5G44575, LBD33, AT2G36570, AT1G04380, AT5G24040,
AT5G57150, AT3G02670, AT5G40050, AT1G57835, AT4G33800, CR4, HDG9, MEE69, IQD13, AUL1, MIR166b, AT2G45600, AT3G13310, ARPN, PSKR2, AT5G27930, AT3G03626, AT5G19490, AT3G51930, CENP-C, AT3G15720, AT4G05350, AT1G10050, AT4G24170, AT5G39365,
QWRF8, AT3G15357, AT3G07273, AT1G68568, AT4G25020, AT5G17270, AT5G18990, AT1G47765, OPT7, AT5G51730, AT3G01710, RING1A, AT2G17600, AT3G62960, AT3G47980, AT1G71866, AT3G47170, EPS1, AT5G01200, WRKY57, OPT5, AT1G77400, NFC5, AT4G18220, LOG6,
AT5G23575, AT1G31370, AT1G32020, XTH33, AT2G28360, AT2G17150, AT1G15940, NLM1, AT2G41705, AT3G25580, AT1G22470, AT3G07720, AT2G37510, FAD5, AT5G07770, AT3G46810, AT3G02645, AT1G06510, AT4G38070, AT4G27120, AT3G61560, AOP3, BCS1, PBE1, SIRANBP,
MIR842, Hrd1A, PTAC13, AT5G57670, AT3G15350, AT4G03490, AT1G33420, AT5G52390, AT3G01513, AT2G32630, AT1G48560, FRUCT5, AT4G33160, AT1G51650, GIS2, RPN10, AT4G08570, AT1G01840, SBP3, AT5G38260, AT3G10320, AT1G74929, WRKY62, PHB, GLR2.7,
AT5G23850, AT5G45880, AT2G15029, AT3G59340, AT4G12830, AT4G02400, AT3G63290, AT5G24980, AT5G59305, ATAUX2-11, AT2G28510, AT2G46200, VPS22, BPC2, AT5G11340, ERF104, UNG, AT4G29480, AT4G10480, XTH14, FAMT, ANL2, AT5G39640, AT2G11462, AT4G14050,
AT1G12230, AT1G06580, AT1G28600, AT5G54850, AT3G26930, AT1G60400, AT5G54530, AT2G34020, AT1G58070, UBC18, AT5G36160, AT3G61320, AT3G21570, AT1G17545, AT2G39270, ORP1C, AT1G33950, TPS1, AT5G49560, AVA-P4, GATA20, AT3G15358, AT3G61950, AGC1.7, Iqd4,
AT1G62085, AT2G19390, HDA6, AT5G31412, CLPP4, AT2G37910, AT4G00420, AT2G14880, LAP1, AT4G04750, AT2G45990, UMAMIT40, WNK10, AT3G02820, CYP81D5, 4CL8, MYB48, AT5G19730, AT2G23890, SDP1-LIKE, AT1G60890, AT1G02290, AT3G59120, FLDH, NAI2,
AT2G16860, AT1G31000, AT3G07270, FIP1[V], AT5G54240, ARL, AT5G14460, AT1G57613, AT1G07930, AT3G01516, SCRL22, AT2G40205, PFS2, AT2G05500, AT3G61389, AT1G31250, MYB66, CMT1, AT2G43640, AT4G39970, ASPGB1, ATBFRUCT1, AT2G40113, AT3G19560, AT5G45540,
AT2G26500, AT5G41780, AT1G66475, RALFL30, WAVE2, AT2G41445, NAC016, AT1G71280, AT2G17043, AT1G44970, ERO2, AT1G45163, AT2G15440, PP2-B1, SAMDC, MKK3, AT4G34180, PGL2, AT3G12012, AT4G30240, AT1G30260, AT5G54090, ROPGAP3, AT1G59885, RTFL13,
ACBP1, BSK1, MES12, AT4G32780, TBL32, AT1G69510, AT5G05960, LHB1B2, AT4G18520, AT4G28397, NTL8, AT2G36520, COBL11, OEP16-3, AT5G19230, AT3G48820, RLP50, UBC12, AT1G42440, SHM6, DOF6, TBL7, NAKR3, AT1G45180, AT5G18920,
MIR156g, NDA2, GTR2, AT2G24810, ARLA1A, NSI, UGT71C4, AT1G10310, AT3G29300, AT1G63610, AT5G37160, LAC12, AT2G15327, AT1G11330, AT5G17370, AT4G02800, AT2G28570, DAZ1, AT5G53310, AT4G36000, GRXS13, AT1G56100, AT1G01305, SLP1, AT2G12475,
AT4G35263, AT5G07360, AT1G80470, CDS4, AT4G22790, AT5G11230, CYP705A21, AT1G27420, PRAF1, MIR839, AT5G51180, AT3G04500, AT5G41500, MIR827, AT4G09760, AT5G42370, AT5G08760, AT4G29103, AGC2-1, AT2G29670, MIR862, AT4G00895, AT2G24700, AT1G23850, AT3G01175,
MT1B, AT3G22450, AT1G53200, HWS, AT3G61920, AT1G54540, CYP76G1, AT1G12890, AT4G09950, PEP, TGA1, SAUR27, AT5G27240, AT2G37120, TEX1, DFO, LUT1, AT4G33980, AT5G18840, AT5G62960, AT4G36680, AT1G14160, TRI, IAA34, AT4G03410,
ATB' DELTA, AT3G29740, AT5G01230, AT5G17073, KUOX1, PE11, FRL1, XTH11, OFP3, AT4G31100, AT1G69130, CLE42, AT3G11415, AT3G10630, AT1G28740, EPR1, AT5G05430, AT2G40310, NF-YB1, AT2G36630, AT3G53235, RLP38, AT4G18422, BAT5, AT2G30660,
AT4G00651, WAVE5, AT2G43660, AT3G57980, AT2G16270, AT1G29840, AT1G70581, AT4G31330, SEN1, AT5G49600, AT1G63580, CYP71B2, SGR2, AT2G18876, AT1G79420, PPD1, RGF6, DIS2, AT1G05860, AT1G20280, ERF3, AT2G27060, OASB, FH8, AT5G58570,
AT3G05320, AT1G20550, SYTC, AT5G57960, AT1G07120, AT1G53760, AT3G52350, AT5G40540, AT4G19980, AT1G71090, AT2G23690, RAP2.9, AT1G45240, HSL2, AT1G04660, AT3G59765, AT5G38005, AT3G48760, AT5G07600, AT4G23030, AGL97, UPS4, AT1G48170, AT1G30320, SYP125,
AT2G24130, AT4G00300, AT5G49540, ADF10, AT3G05180, AT4G23510, UMAMIT22, PID2, AT1G51823, HIRA, AT3G47800, AT2G14520, AT1G32763, AT1G51538, PDCB4, OCT6, AT4G36170, AT4G16610, UMAMIT32, AT3G23480, PAP10, AT1G22600, RPT2, AT5G41761, HB-3,
AT2G31290, AT3G16070, AT3G51360, AT5G36930, ALN, AT5G64130, AT4G00160, AT3G61962, AT5G26114, AT5G44920, AT3G45248, CYP705A8, ATSERAT3;1, APC2, HAI1, APS2, AT3G17120, AT5G24640, AT2G26692, AT2G25530, AT4G13170, AT1G73440, DDL, SPL, AT4G39404,
OFP6, AT1G05577, AT2G04940, AT2G02880, CYP715A1, PIP2;5, ZIP10, AT2G17670, AT3G46050, GRH1, AT5G50090, AT5G51190, AT1G68185, SWEETIE, AT1G80530, SUVR1, AT4G35660, AT1G14600, AT3G24460, AT5G49100, AT5G11880, AT1G31240, OZS1, AT5G03640, AT1G70949,
AT2G40350, NACA5, AT4G26470, AT4G05250, AT5G45530, PDE340, AT5G63240, OFP17, AT2G19960, AT3G13677, AT2G16594, AT5G38030, AT5G41180, AT4G09890, AT1G12064, AT4G27290, SOL1, AT3G56460, DAL1, VSP2, AT5G44050, ACDO1, KAC1, AT4G02940, AT3G05685,
PMT5, FLR1, POK, AT3G14060, mMDH2, HST, AT4G28030, AT5G66390, AT5G56800, AT1G14820, AT3G01325, AT5G07340, VIP2, AT5G43590, AT5G47830, AT3G11250, AT1G52560, AT4G16050, AIF1, AT1G28100, AT1G77145, SIM, GLTP3, AT4G37690, AT5G06610,
YLS7, AT1G78820, AT1G27385, AT2G22060, DRL1, RR19, AT4G28790, TADA, AT1G31950, AT5G10340, AT5G28150, AT5G20160, AT1G62050, AT5G20610, MPS1, AT1G75980, AT5G13430, WNK8, AT5G53144, AFB3, WOX4, AT2G28690, AT2G01440, UGT71C2, AT1G45244,
AT5G03700, AT5G15680, PWD, AT1G71000, EDR2, AT4G32970, AT5G56520, AT2G37140, AT5G02910, RLP22, FADA, SRF7, AT1G76940, AT4G31270, AT1G61660, YUC10, emb2739, AT4G28890, AT4G29710, MYB69, DUO3, ERF10, AT1G66900, NUDT3, AT3G24060,
ORC5, SPHK2, PSD3, AT1G12663, RPL5B, AT5G66005, AT1G17147, KCS3, AT1G71970, PIN8, AT5G09880, AT2G30740, AAE7, LHW, AT3G05050, AT5G18475, AT2G33845, CCR1, ARR9, LUP5, AT4G01700, AT4G01310, AT4G17240, AT4G04630, ZFP3,
AT1G75140, AT5G43440, AT4G27400, ARI8, AT1G04780, AT1G68905, AT1G18910, AT4G01960, AT2G10970, ERS, AT1G72390, XEG113, PERK3, AT5G65000, AT3G44790, AT4G37090, AT1G62450, AT5G10580, AT5G66810, MYB85, AT1G09580, AT5G22460, RPP27, AT1G02470, AT4G38560,
QS, PERK15, AT1G10657, AT2G24440, AT1G48510, PERK4, AT3G02100, ERF38, AT2G24300, AT4G17560, VAMP725, AT4G31360, PHB7, AT4G13540, AT1G11320, CYP71B32, AT1G70000, AHL19, AT5G56560, IAA11, AT3G12460, ERF-1, AT2G27740, AT1G54610, RKD5,
AGO6, AT1G19740, GATL4, AT2G45850, AT5G28690, AGP10, AT2G31920, MYB56, AT4G22000, AT3G25011, WRKY9, AT4G20250, AT2G03740, AT2G16960, PGAZAT, CIPK22, MLP328, AT1G60630, PIA1, G6PD1, PGM, AT5G01950, AT5G38180, AT5G28800, TBL33,
AT1G61170, AT1G09812, AT1G23580, SPL5, LCV1, AT5G58640, AT2G04395, AT2G30830, AT1G63240, AT4G00467, AT2G43960, AAE11, AT1G77290, AT1G47450, AT1G63480, AT2G31981, AT5G35960, GGT3, AT5G19920, cwINV6, AT2G42955, APRR2, GPK1, AT5G18037, SUE4,
TRXF1, CBR, AT5G23240, WOX5, AT5G45170, AT5G25170, AT5G14650, AT3G62336, SOB5, AT4G19750, POB1, AT5G56790, CIPK3, EXPB3, AT5G65445, MKP1, AT1G72141, ATIM, AT5G51812, AT1G61600, RLP37, AT3G07440, AT1G07175, RABA4B, AT3G01690,
AT3G15070, NRPB9A, NPC6, AT5G46130, PIN6, FHIT, AT1G53050, VHA-A, AT1G48750, AT1G19880, AT5G61570, AT4G03290, ATCHX5, RKF1, PLC4, ATMPK13, FYPP1, NAC090, AT1G01490, AT3G49645, AT1G66540, AT3G51540, AT5G67350, AT3G57340, ASN2,
AT3G62260, AT5G59060, XYLT, GGPS6, AT4G04972, AT4G27745, LOG2, CIPK16, HA5, HMGA, AT5G22580, AT1G29418, SDG4, CHR34, MIR156c, PEX22, AT1G19980, MYB305, AT4G17850, RNR1, AT4G21890, AT1G79780, RPB5C, PNP-A, ALD1,
5PTase12, AT1G70970, AT1G50780, PTI1-4, AT5G54020, ATGA2OX3, AT5G40100, SFR2, APO2, AT5G41580, GH9B18, AT1G17500, ERD10, AT1G54400, AT3G23325, EMB3142, ArRABA1h, PPK1, AT1G56270, AT5G08075, AT2G41312, MIR416, AT4G02480, AT1G72460, ATSDI1,
AT1G13607, ADF5, AT3G19274, MEE29, AT4G10510, AT5G35200, DYT1, AT1G53560, SKS2, AT5G01280, BHLH100, AT5G22720, LOB, ARP1, AT2G37000, AT5G03140, AT5G09670, RALFL16, AT2G37035, AT5G42591, BZIP27, AT1G74840, AGL12, BIG, FTSH8,
AT1G52990, AT5G14995, RR10, HMGB6, AT1G78830, AT4G26225, AT5G24450, AT5G25422, RBOHD, AT1G63205, MRB1, INO, ASL9, MIR447b, AT1G49330, MGT6, AT3G17140, MAN6, AT1G58060, AT2G26695, AT5G03560, ACA1, AT1G63820, AT5G07580, AT1G65900,
AT2G47890, AT1G21530, AT4G00975, AT5G58980, AT1G44180, HOL2, ABCF3, RALFL20, DXPS1, AT3G18215, AT2G35736, COP1, E12A11, KNU, AOC1, AT1G44020, AT3G52830, AT3G53190, AK-HSDH II, NFU4, MYB87, AT3G47150, AT5G41960, FUS9, AT1G79540,
AT5G40250, SAG12, AT1G64920, AT2G38740, AT5G23690, GAPA, AT5G59530, AT1G63570, MLP31, AT5G22870, ATPK7, AT1G63840, AT4G37180, LSD1, AT2G47670, AT2G25565, TXND9, AT2G34730, AT3G03960, AT2G19270, IPT1, GASA3, AT4G37550, AT4G20810, AT5G65440,
AT5G27220, PUB17, AT5G58110, ESE3, AT3G52120, AT3G22800, AT3G05060, EDA31, AT4G17080, AT4G26310, UBP26, GATA19, AT1G15757, EMB2816, AT4G14060, ULP1A, AT1G09050, SQN, AT1G74205, AT4G37480, B120, AT3G59240, AT5G62200, AT5G55570, AT2G38090,
AT4G16235, AT3G29185, EIL1, AT5G45480, AT3G25670, AT1G26795, EXT10, AT1G54950, NOGC1, AT1G74530, AT1G80320, CYP77A5P, AT2G44210, AT3G20490, AT4G14530, AT5G11930, AT1G66090, AIB, AT3G18410, VAP27-1, AT3G07940, AT5G52815, AT2G19260, CHI, AT5G59250,
PLA2-DELTA, CYP71B4, AT3G45460, GAD3, AT4G15563, AT4G10910, AT5G10525, WRKY25, AT5G54930, scpl21, AT5G55507, ADA2B, AT3G23090, AT1G74330, MEE27, CLC-A, SUC9, AT5G20180, AT4G12450, AT5G47920, AT4G13730, AT5G47550, AT3G02250, AT3G56200, PIP1;5,
DAR6, GUS2, UGT85A5, AT5G46920, AT2G18969, NFD4, PEPR1, AT5G28210, AT1G22065, PLPB, AT3G57640, YAB2, AAE2, GID1B, AT5G45740, AT5G13140, ANN5, AT5G15260, CAM1, AT5G55670, AT3G06150, AT1G17010, AT3G61420, AT2G10560, AT1G14500,
AT4G01380, AT1G03520, AT1G27180, AT3G46610, AT3G59940, AT2G35605, ABCG35, DOG1, AT4G26040, PGA4, AT1G11050, HDK, AT2G04400, ZW9, AT3G11490, AT1G78200, NAD-ME1, AT1G49730, AT4G21650, AT2G14288, STOMAGEN, AT5G66530, AT3G15220, LPPgamma, AT1G55340,
WRKY27, AT5G20440, AT3G46220, ATTRX4, AT1G26240, AT1G72080, UGT76E2, RABE1b, AT3G46690, CB5LP, CAMBP25, AT4G09560, AT3G25233, AT5G19350, AT1G74470, AT3G61310, OLI2, bZIP, AT2G47560, FAP1, STN7, AT3G52510, AT3G58050, CRK12, AT5G47260,
PUCHI, AT3G13040, AT5G28520, AT3G47530, AT5G56190, AT5G11700, AT1G51355, CSLA14, AT1G13240, AT3G45660, AT5G17180, AT2G21390, AT4G08250, AT4G17860, AT3G49550, PHB1, AT2G24400, AT2G05360, TPK4, AT2G39445, AT5G55450, ROP1, PTR3, AT2G26267, AT5G23155,
AT2G44060, AT3G52905, AT2G23148, AT2G26680, AT3G58900, CYP79F2, AT2G28120, FLA7, NADK1, AT5G38340, RRTF1, AT1G24130, NDL3, AT1G79030, AT5G61710, LCR44, AT4G17070, TPR12, MAP70-5, U11/U12-31K, AT2G17350, ST4B, CYP72A9, AT2G30430, IREG2,
AT5G27490, AT3G48745, IAA13, AT4G31230, UBP27, DOF2, CYP704A1, ABI3, AT2G16200, AT4G13720, CPL3, AT3G05540, MSL10, bZIP7, SARK, AT1G74790, AT5G49640, AT1G50770, AT4G30830, TOPP9, AT2G43340, AT3G59455, AT1G77280, AGL61, TIFY8,
AT1G70870, SOM, AT1G32810, GATL6, GAE4, AT1G55535, AT3G21970, CYP71, AT1G22520, AT2G47485, ATCSLA09, ACS9, ATE1, CRR3, AT1G49200, UGT72E3, AT1G76770, cdc2cAt, AT4G10790, AT4G34800, AT4G15053, AT5G20840, TBL10, AT1G05950, FPF1,
AT5G41630, rps15ab, LSM8, AT2G19240, ATG8C, AT1G80570, AT1G03103, AT4G08691, LOG8, AT1G22810, PPL1, AT5G44680, AT5G64550, CYP71A22, AT3G18240, AT5G02210, DL3, CYCB1;5, AT1G01450, PHYD, GH9B13, AT2G24560, AT1G08592, MGP1, CDA1,
SPL9, AT1G15840, AT2G02061, RLP16, AAE15, RD26, AT4G39840, AT3G05250, MIR166d, SSI2, AT3G49840, AT3G52050, AT5G43390, AT4G38040, AT3G43120, NAC096, ATERDJ3B, AT5G53750, AT4G10410, AT1G03010, AT3G26750, AT1G44160, AT5G49280, AT4G32920, AT1G15770,
AT3G60540, HD1, AT1G03457, PPAN, ETT, TIP1, AT3G17340, OFP9, AT4G03250, AT1G09160, AT1G60060, MLO1, DGK6, LRP1, AT1G65490, AT1G57590, AT1G03935, SGR5, AT5G35475, AT1G16260, UGT76E12, AT3G48410, ZW18, NTL9, ABCC4,
AGD2, RABB1a, AT5G23820, GUS1, AT1G49570, AT1G33100, AT4G39420, CXE5, AT5G56850, MYB36, UMAMIT24, CVL1, AT1G75400, AT1G50410, AT1G16520, AT1G13640, AT2G40660, AT4G03370, AT2G30940, AT3G11990, AT1G68040, AT3G01190, AT4G38080, TUA4, UMAMIT47,
TRM5, AT3G15200, AT3G44785, CTR1, AT3G28630, AT5G63700, PUM14, MYB33, AT3G49051, ATH9, AT2G47960, AT3G53680, QWRF6, MES13, AT3G06870, GALS3, AT3G12010, DUR3, AT5G22730, AT4G01390, AT3G46410, AT5G64850, AT5G57785, AT1G61667, HCD1,
AT1G29020, SNF4, PARVUS, BZO1, AT1G63830, AT5G43560, GSNAP, AT5G07790, MIR853, AT5G20820, RPL27, FRO8, AT4G22380, AT2G23321, CRK4, AT4G05630, AT3G60318, AT5G25030, AT4G17810, CHR17, AT5G51420, AT2G26450, PHT1;2, MAG2, AT5G18590,
TIM, AT4G21930, AT1G48745, AT2G36290, AT5G57130, AT3G30220, AT1G78172, AT1G30700, AT1G05650, XIG, ABCG4, AT5G43540, AT1G71900, AT5G03370, RAB28, AT1G15760, BBX17, AT5G49420, AT3G17940, GA1, MPK20, CNX1, U2.2, AT5G27650, AT3G13660,
AT2G44670, CLPS5, AT5G19700, RUG1, AT3G23260, AT2G37362, AT3G31430, AT2G24230, RBOHB, AT5G56260, NRPB12, GLB3, AT2G03750, AT3G47000, AT1G67520, AT4G36700, AT1G13410, AT2G46662, MAF5, AT1G69480, AT3G13820, CYP71A15, AT5G47310, AT4G18440, ELF4-L2,
NAC014, AT5G12950, AT4G15740, AT5G55350, AT2G17160, AT1G01830, AT4G21780, AT5G61670, eIF4E3, AT5G09300, AT5G45220, AT5G17570, AT1G43667, SKP2B, AT5G14470, OFP16, VSR4, C2, AT4G16660, AT3G10260, AT2G37230, AT1G77780, PLIM2b, AT2G02570, BAM2,
IPT9, PGIP1, LSM1B, AT4G01355, AT3G58210, ALF5, ATMAP65-6, AT2G34230, AT2G14500, AT2G36295, AT1G22440, AT1G27260, RGF7, CAD9, AT1G03050, AT4G01350, AT2G36916, RLP34, AT2G11522, APP1, AT3G02620, AT5G01660, AT1G23240, PDIL1-6, BRL1,
AT3G51720, GLIP4, TMT1, AT1G30200, AT1G01250, AT5G57860, AT1G34580, ERO1, AT5G60370, AT1G34110, KNAT7, SCL1, AT3G17830, AT3G24180, AT4G27250, AT5G48750, AGL98, UGT73C1, ATCSLA15, AT5G26250, AT5G35870, GA3OX1, AT5G11360, DPL1, AT3G51470,
AT3G56790, OBP1, ASD2, Erv1, RAN1, AT5G61560, MEE51, RABA2D, UGT72B3, AT3G07250, AT1G03720, AT4G14622, AT5G43640, AT1G04445, Mik, PAI3, SAL2, AT1G33680, AT3G50560, AT5G12410, CYP96A12, AT1G04555, CIPK15, TCP11, AT2G39260,
AT1G68670, AT5G44020, AT3G11325, AT4G02630, AT3G24790, AT1G60995, AT3G01202, PHT4;3, NUDT5, AT4G15010, AT2G25610, AT2G03810, UGT74D1, AT1G79740, ATCES1, AT1G61150, RER1B, EMB2656, AT3G02280, AT1G70250, AT5G24390, AT2G47480, iqd2, AT5G02870, AT5G23610

Regulon: SGR5 binding targets
Family: C2H2
Product: C2H2-like zinc finger protein
GEO sample: GSM1925250
